Organism: Mus musculus
Source: Gene Ontology annotations
Aspect: molecular function
Evidence codes: IEA electronic annotation

Genes annotated directly (1):
- Man2b2 (mannosidase 2, alpha B2): enables, IEA

GO term: mannan endo-1,6-alpha-mannosidase activity
Catalysis of the random hydrolysis of (1->6)-alpha-D-mannosidic linkages in unbranched (1->6)-mannans.
Identifier: GO:0008496
Synonyms: endo-alpha-D-mannosidase activity
Parent terms: is a alpha-mannosidase activity
